GO term: actin filament bundle organization
Species: Canis lupus familiaris
Database: Gene Ontology annotations
Description: A process that results in the assembly, arrangement of constituent parts, or disassembly of an actin filament bundle.
Identifier: GO:0061572
Parent terms: is a actin filament organization
Child terms with annotated genes: actin filament bundle assembly (37); formin-nucleated actin cable organization (4)
Aspect: biological process
Evidence codes: IBA biological aspect of ancestor; IEA electronic annotation

Genes annotated directly (3):
- RFLNB (refilin B): involved in, IEA; IBA
- RFLNA (refilin A): involved in, IEA
- QTRT1 (queuine tRNA-ribosyltransferase catalytic subunit 1): involved in, IEA

Further genes annotated to more specific terms (37):
FSCN3 PLS3 FAM171A1 BAIAP2L2 ZYX PHACTR1 ESPN FMN2 MARCKS FMN1 BAIAP2L1 A0A8I3N4J8 LUZP1 ITGB5 EZR FAM107A ILK AIF1L ESPNL RHOD AIF1 BAIAP2 FSCN1 SPIRE1 CALD1
PLS1 SHROOM1 RHOA LIMD2 LCP1 FSCN2 ADD2 LIMA1 FHDC1 SPIRE2 DMTN KCTD13
